# cervix disease

Organism: Drosophila melanogaster
Source: Alliance of Genome Resources disease annotations
Evidence codes: IEA electronic annotation

An uterine disease that is located in the cervix.

Associated genes (37):
- Diap2 (Death-associated inhibitor of apoptosis 2): marker via orthology, IEA based on XIAP (Hsa)
- Pten (Phosphatase and tensin homolog): marker via orthology, IEA based on PTEN (Hsa)
- CycG (Cyclin G): marker via orthology, IEA based on CCNG1 (Hsa)
- arm (armadillo): marker via orthology, IEA based on CTNNB1 (Hsa)
- Phb1 (Prohibitin 1): marker via orthology, IEA based on PHB1 (Hsa)
- Np (Notopleural): marker via orthology, IEA based on ST14 (Hsa)
- spel1 (spellchecker1): marker via orthology, IEA based on MSH2 (Hsa)
- Top2 (Topoisomerase 2): marker via orthology, IEA based on TOP2A (Hsa)
- lok (loki): marker via orthology, IEA based on CHEK2 (Hsa)
- HDAC6 (Histone deacetylase 6): marker via orthology, IEA based on HDAC6 (Hsa)
- Tsp42Ef (Tetraspanin 42Ef): marker via orthology, IEA based on TSPAN1 (Hsa)
- Timp (Tissue inhibitor of metalloproteases): implicated via orthology, IEA based on TIMP3 (Hsa)
- p53 (p53): marker via orthology, IEA based on TP73 (Hsa)
- htl (heartless): implicated via orthology, IEA based on FGFR3 (Hsa) | marker via orthology, IEA based on FGFR2 (Hsa)
- Pvr (PDGF- and VEGF-receptor related): marker via orthology, IEA based on FLT1 (Hsa); IEA based on KDR (Hsa)
- CycE (Cyclin E): marker via orthology, IEA based on CCNE1 (Hsa)
- Sb (Stubble): marker via orthology, IEA based on ST14 (Hsa)
- CAH9 (Carbonic anhydrase 9): implicated via orthology, IEA based on CA9 (Hsa)
- Meltrin (meltrin): marker via orthology, IEA based on ADAM9 (Hsa)
- Dif (Dorsal-related immunity factor): marker via orthology, IEA based on RELA (Hsa)
- dap (dacapo): marker via orthology, IEA based on CDKN1B (Hsa)
- Cdk4 (Cyclin-dependent kinase 4): marker via orthology, IEA based on CDK4 (Hsa) | implicated via orthology, IEA based on CDK4 (Hsa)
- Diap1 (Death-associated inhibitor of apoptosis 1): marker via orthology, IEA based on XIAP (Hsa)
- alpha-Cat (alpha Catenin): marker via orthology, IEA based on CTNNA1 (Hsa)
- Skp2 (S-phase kinase-associated protein 2): implicated via orthology, IEA based on SKP2 (Hsa) | marker via orthology, IEA based on SKP2 (Hsa)
- CycD (Cyclin D): implicated via orthology, IEA based on CCND1 (Hsa)
- dl (dorsal): marker via orthology, IEA based on RELA (Hsa)
- Ras85D (Ras oncogene at 85D): marker via orthology, IEA based on HRAS (Hsa) | implicated via orthology, IEA based on KRAS (Hsa)
- btl (breathless): implicated via orthology, IEA based on FGFR3 (Hsa) | marker via orthology, IEA based on FGFR2 (Hsa)
- Mlh1 (Mlh1): marker via orthology, IEA based on MLH1 (Hsa)
- CG9095 (uncharacterized protein): marker via orthology, IEA based on CD46 (Hsa)
- Fas3 (Fasciclin 3): marker via orthology, IEA based on CADM1 (Hsa)
- HDAC1 (Histone deacetylase 1): marker via orthology, IEA based on HDAC1 (Hsa), HDAC2 (Hsa)
- Egfr (Epidermal growth factor receptor): marker via orthology, IEA based on EGFR (Hsa), ERBB2 (Hsa), ERBB3 (Hsa); IEA based on ERBB4 (Hsa)
- Det (Deterin): implicated via orthology, IEA based on BIRC5 (Hsa) | marker via orthology, IEA based on BIRC5 (Hsa)
- Cdk2 (Cyclin-dependent kinase 2): marker via orthology, IEA based on CDK2 (Hsa)
- CAH7 (Carbonic anhydrase 7): implicated via orthology, IEA based on CA9 (Hsa)

Further genes annotated to more specific terms (63):
dlg1, Rbf2, ND-13A, SF2, Tsp96F, GstT1, trx, zfh2, Bsg, GstT3, Tehao, stg, CG5849, kay, fw, GstT2, FoxP, Spn85F, Drice, Tsp66E, Toll-9, Hasp, Tl, XRCC1, CG8197,
Fak, twe, Lkb1, Sos, Med, Smox, CG31343, CG42458, Cdk1, Rrp1, park, Ube3a, Dcp-1, Hsc70-1, SPARC, CG32536, BI-1, MED4, lic, CG31704, csw, Spx, Decay, agt, conv,
InR, Myd88, N, Kdm3, bnl, CG43366, TSG101, CG7560, CG4467, nst, CycB, GstT4, Hsc70-4

Identifier: DOID:2253
Synonyms: cervix diseases; uterine cervical disease; uterine cervical diseases
Parent terms: is a uterine disease
Child terms with annotated genes: Uterine Cervical Neoplasms (91)
